increased oligodendrocyte progenitor number
Mus musculus, Mouse Genome Informatics, Mammalian Phenotype annotations of single-gene genotypes

greater number of cells that differentiate into a type of glial cell in the central nervous system

Identifier: MP:0010892
Synonyms: increased oligodendrocyte precursor number
Parent terms: is a abnormal oligodendrocyte progenitor morphology

Genes whose perturbation gives this phenotype (3):
- Csf1r (colony stimulating factor 1 receptor): Csf1r<tm1Ers>/Csf1r<+> PMID:25497733
- Galc (galactosylceramidase): Galc<twi>/Galc<twi> PMID:21389217
- Hoxa2 (homeobox A2): Hoxa2<tm2.1Fmr>/Hoxa2<tm2.1Fmr> PMID:23197710
